Organism: Mus musculus
Source: Gene Ontology annotations
Aspect: biological process
Evidence codes: IDA direct assay

Genes annotated directly (1):
- Wnt7b (WNT family member 7B): involved in, IDA PMID:21106844

GO term: chemoattraction of dopaminergic neuron axon
The process in which a dopaminergic neuron growth cone is directed to a specific target site in response to an attractive chemical signal.
Identifier: GO:0036516
Synonyms: chemoattraction of DA axon; chemoattraction of dopaminergic axon
Parent terms: is a chemoattraction of axon; part of dopaminergic neuron axon guidance
